# decreased circulating progesterone level

Organism: Rattus norvegicus
Source: Rat Genome Database, Mammalian Phenotype annotations

reduced blood concentration of the antiestrogenic steroid released by the corpus luteum that stimulates the uterus to prepare for pregnancy

Genes whose perturbation gives this phenotype (2):
- Crh (corticotropin releasing hormone): PMID:12450317
- Esr2 (estrogen receptor 2): PMID:29580824

Identifier: MP:0005185
Synonyms: reduced circulating progesterone level
Parent terms: is a abnormal circulating progesterone level; is a decreased circulating hormone level
